Organism: Candida albicans SC5314
Source: Gene Ontology annotations
Aspect: biological process
Evidence codes: IEA electronic annotation

Genes annotated directly (1):
- CAALFM_C307770CA (uncharacterized protein): acts upstream of or within, IEA

GO term: protein localization to cytoplasmic microtubule plus-end
A process in which a protein is transported to, or maintained in, a location at a cytoplasmic microtubule plus-end.
Identifier: GO:1904518
Synonyms: protein localisation in cytoplasmic microtubule plus-end; protein localisation to cytoplasmic microtubule plus-end; protein localization in cytoplasmic microtubule plus-end
Parent terms: is a protein localization to microtubule plus-end; is a protein localization to cytoplasmic microtubule
